Organism: Mus musculus
Source: Mouse Genome Informatics, Mammalian Phenotype annotations of single-gene genotypes

Genes whose perturbation gives this phenotype (3):
- Fgfr2 (fibroblast growth factor receptor 2): Fgfr2<tm2.3Dsn>/Fgfr2<+> PMID:11274405
- Mks1 (MKS transition zone complex subunit 1): Mks1<hlb614>/Mks1<hlb614> PMID:21045211
- Gli3 (GLI-Kruppel family member GLI3): Gli3<Pdn>/Gli3<Pdn> PMID:7202526

Phenotype: split sternal manubrium
the appearance of an abnormal division of the cranial most segment of the sternum
Identifier: MP:0012667
Synonyms: bifid sternal manubrium; bifurcated sternal manubrium; fissure of the sternal manubrium
Parent terms: is a abnormal sternum manubrium morphology
